Organism: Homo sapiens
Source: Harmonizome dataset HMDB Metabolites of Enzymes
Set type: metabolite
Association: protein-metabolite associations by manual literature curation
Measurement: association by literature curation

Genes (34):
CPT2, PNPLA3, APOA4, SLC27A1, LIPA, PNLIP, CPT1A, PNLIPRP1, CETP, MOGAT1, PNLIPRP2, LIPG, MOGAT2, CEL, CD36, LIPE, APOB, APOA5, LIPF, PLB1, APOE, P4HB, APOC3, APOA1, PNPLA4,
MTTP, CES1, DGAT1, MOGAT3, LPL, DGAT2, CPT1B, MGLL, LIPC

Gene list: TG(18:3(6Z,9Z,12Z)/18:2(9Z,12Z)/20:4(8Z,11Z,14Z,17Z))
Link: http://www.hmdb.ca/metabolites/HMDB53064
